Organism: Rattus norvegicus
Source: Gene Ontology annotations
Aspect: molecular function
Evidence codes: IDA direct assay; IMP mutant phenotype; ISO sequence orthology; ISS sequence or structural similarity

Genes annotated directly (3):
- Slc15a1 (solute carrier family 15 member 1): enables, ISS; ISO
- Slc15a2 (solute carrier family 15 member 2): enables, IDA PMID:26320580; IDA PMID:34433568; IDA PMID:9915809; IMP (occurs in apical plasma membrane; occurs in choroid plexus) PMID:9915809; 1 more
- Slc15a4 (solute carrier family 15 member 4): enables, ISS; ISO

GO term: peptide:proton symporter activity
Enables the transfer of a solute or solutes from one side of a membrane to the other according to the reaction: peptide(out) + H+(out) = peptide(in) + H+(in), up its concentration gradient. The transporter binds the solute and undergoes a series of conformational changes. Transport works equally well in either direction and is driven by hydrogen ion movement.
Identifier: GO:0015333
Synonyms: peptide:hydrogen symporter activity
Parent terms: is a solute:proton symporter activity; is a peptide transmembrane transporter activity
